primordial germ cell of yolk sac
Mus musculus, Alliance of Genome Resources curated wild-type expression

Identifier: EMAPA:16116
Parent terms: is a primordial germ cell; part of yolk sac
Aspect: anatomical structure

Genes expressed here (2):
- Kit (Kit proto-oncogene receptor tyrosine kinase): (TS12, immunohistochemistry) PMID:27389484
- Pecam1 (platelet/endothelial cell adhesion molecule 1): (TS12, immunohistochemistry) PMID:27389484
